PRKACB
Homo sapiens, miEAA, miRTarBase mature

microRNAs (45):
- hsa-miR-3692-3p
- hsa-miR-526b-3p
- hsa-miR-519d-3p
- hsa-miR-3606-3p
- hsa-miR-373-3p
- hsa-miR-23b-3p
- hsa-miR-548aw
- hsa-miR-513a-3p
- hsa-miR-520f-3p
- hsa-miR-548aj-5p
- hsa-miR-4526
- hsa-miR-203a-3p
- hsa-miR-2277-3p
- hsa-miR-520e-3p
- hsa-miR-106a-5p
- hsa-miR-302d-3p
- hsa-miR-7158-3p
- hsa-miR-3622a-3p
- hsa-miR-302c-3p
- hsa-miR-302e
- hsa-miR-4539
- hsa-miR-548x-5p
- hsa-miR-302b-3p
- hsa-miR-548g-5p
- hsa-miR-3120-3p
- hsa-miR-520d-3p
- hsa-miR-3622b-3p
- hsa-miR-548f-5p
- hsa-miR-520a-3p
- hsa-miR-106b-5p
- hsa-miR-513c-3p
- hsa-miR-20b-5p
- hsa-miR-520b-3p
- hsa-miR-20a-5p
- hsa-miR-93-5p
- hsa-miR-1468-3p
- hsa-miR-520c-3p
- hsa-miR-372-3p
- hsa-miR-4724-5p
- hsa-miR-19b-3p
- hsa-miR-17-5p
- hsa-miR-636
- hsa-miR-3660
- hsa-miR-19a-3p
- hsa-miR-302a-3p
